Organism: Gallus gallus
Source: Gene Ontology annotations
Aspect: cellular component
Evidence codes: IBA biological aspect of ancestor; IEA electronic annotation

Genes annotated directly (1):
- RIC1 (RIC1 homolog, RAB6A GEF complex partner 1): part of, IEA; IBA

GO term: Ric1-Rgp1 guanyl-nucleotide exchange factor complex
A protein complex that acts as a nucleotide exchange factor for the GTPase Ypt6p, and is required for fusion of endosome-derived vesicles with the Golgi.
Identifier: GO:0034066
Parent terms: is a guanyl-nucleotide exchange factor complex; part of Golgi apparatus
